# iduronate-2-sulfatase activity

Organism: Mus musculus
Source: Gene Ontology annotations
Aspect: molecular function
Evidence codes: IBA biological aspect of ancestor; IEA electronic annotation; IMP mutant phenotype; ISO sequence orthology; ISS sequence or structural similarity

Catalysis of the hydrolysis of the 2-sulfate groups of the L-iduronate 2-sulfate units of dermatan sulfate, heparan sulfate and heparin.

Genes annotated directly (1):
- Ids (iduronate 2-sulfatase): enables, IMP PMID:12572850; IMP (part of heparan sulfate proteoglycan catabolic process; occurs in lysosomal lumen) PMID:17876721; IMP PMID:22704483; IEA; 3 more

Identifier: GO:0004423
Synonyms: iduronate-2-sulphatase activity
Parent terms: is a sulfuric ester hydrolase activity
